ICD10:G241
Homo sapiens, DISEASES (Jensen lab), knowledge channel; confidence from 1 to 5

Genes annotated directly (1):
- THAP1 (THAP domain containing 1): confidence 5, MedlinePlus
